Organism: Sus scrofa
Source: Gene Ontology annotations
Aspect: biological process
Evidence codes: IEA electronic annotation

Genes annotated directly (2):
- PHF2 (PHD finger protein 2): involved in, IEA
- PHF8 (PHD finger protein 8): involved in, IEA

GO term: negative regulation of rDNA heterochromatin formation
Any process that decreases the rate, frequency, or extent of ribosomal DNA heterochromatin formation.
Identifier: GO:0061188
Synonyms: negative regulation of ribosomal DNA heterochromatin assembly; negative regulation of ribosomal DNA heterochromatin formation
Parent terms: is a negative regulation of heterochromatin formation; is a regulation of rDNA heterochromatin formation
Regulates: negatively regulates rDNA heterochromatin formation
